phototransduction, visible light
Sus scrofa, Gene Ontology annotations

The sequence of reactions within a cell required to convert absorbed photons from visible light into a molecular signal. A visible light stimulus is electromagnetic radiation that can be perceived visually by an organism; for organisms lacking a visual system, this can be defined as light with a wavelength within the range 380 to 780 nm.

Identifier: GO:0007603
Synonyms: visual cascade; visual transduction
Parent terms: is a phototransduction; is a detection of visible light
Child terms with annotated genes: G protein-coupled opsin signaling pathway (2)
Aspect: biological process
Evidence codes: IBA biological aspect of ancestor; IEA electronic annotation; IMP mutant phenotype; ISS sequence or structural similarity

Genes annotated directly (6):
- GNAT3 (G protein subunit alpha transducin 3): involved in, IBA
- GNAQ (G protein subunit alpha q): involved in, ISS (occurs in pinealocyte)
- RHO (rhodopsin): involved in, ISS
- GNA11 (G protein subunit alpha 11): involved in, ISS (occurs in pinealocyte)
- CHRM1 (cholinergic receptor muscarinic 1): involved in, IMP (occurs in pinealocyte) PMID:12196552
- GNAT1 (G protein subunit alpha transducin 1): involved in, IBA; IEA

Further genes annotated to more specific terms (1):
PDE6C
